# L3MBTL1 (L3MBTL histone methyl-lysine binding protein 1)

Organism: Homo sapiens
Source: ChEA3 tissue library, prostate
Content: genes co-expressed with the factor in samples of this tissue

Co-expressed genes (300):
LRCH3, CHST12, ZNF333, PIGL, GTF2IRD2, ACSF3, SLC27A1, TPCN2, TRIM56, ZNF814, ENOSF1, CFLAR, SZT2, ZNF445, ARID1B, WTIP, PLEKHM1P1, RP11-308D16.2, RP11-188C12.2, UBAP1L, CATSPER2, ACOT11, CSPG4P12, EP400P1, NPIPB4,
MBD5, RPL32P3, PHYKPL, AP000347.2, BCAS3, POLR2J3, ZNF891, ECHDC2, SMG1P7, CARINH, LTO1, RP11-10O17.1, HINFP, NIBAN3, C12orf76, TTLL3, ANKS3, ZNF506, RP11-124L9.2, SCAND2P, GSDMB, FAM221A, ABCA9, DIP2C-AS1, HEMK1,
CCDC40, ZNF793, C15orf40, CCDC125, DPY19L2P2, TRAPPC12, NBPF9, CARD8, ATXN3, KLHL6, ACAP1, C2CD3, ZNF26, MACROD2, FAM227A, HERC2P9, AP4S1, STARD9, PLA2R1, FRMD4A, CFAP44, ZNF785, ZNF439, ZNF875, BAZ2B,
WDR27, ZNF383, MAGI2, ERVW-1, PAPPA, METTL21A, ZNF611, GTF2IP7, CRYBB2P1, ZNF8, OLA1P3, MLYCD, FARP1, CA5B, LENG8, HLA-L, NPHP3, ZNF587, ZFP14, USP49, SMAD2, HELB, SLC22A20P, GOLGA2P5, DNHD1,
LRRC37A3, AL023806.1, STAG3L3, TTC7B, RILPL1, SLC35E3, NKTR, PRR34, KLF8, MDM4, RABL2B, DET1, CECR7, CCDC30, AL136097.1, STAG3L5P, POU5F2, RP11-9J18.1, ARL17B, CHFR, P2RX4, FAM241A, CNKSR3, WHAMMP3, TCAF2,
CATSPERG, AGO3, SLC60A2, PCSK7, ANKLE1, RILPL2, ASPA, MYO1F, NSUN5P1, TRIM73, EFHC1, PLEKHA5, KLRD1, ZNF562, RYR3, HOOK3, ZNF667, SPDYE16, GALR1, SLC27A5, DMAC2L, KIR3DX1, AKR1B15, CSAD, HIF3A,
HLA-DQA1, GOLGA8N, SNED1, CEP43, NEIL1, BCLAF3, AC156455.2, MACF1, TSHZ2, SPDYE5, VPS53, VMAC, UNC80, AC009060.1, GTF2IRD2B, SMG1P1, ZNF519, SPATA31G1, RSKR, MRNIP, TSSC2, TEX9, FGF13, NLRC3, ARL10,
KALRN, RP11-307A17.2, SHPRH, APOL4, ATXN1, ZNF7, NRIP2, SLC14A2, SLFN12L, CDKL5, PSMG4, CTD-2554C21.2, TMEM106A, ZNF493, GK5, ANKRD36, GABPB2, ZNF154, MTRFR, TSPAN10, FBXL20, RP11-455G16.1, NOTCH2NLA, OGG1, SECISBP2,
GADL1, HCAR1, CIITA, LY6G5B, CYB5R5, B4GALNT2, PDE6A, ZNF37BP, TCF7, ITK, NRDE2, TNRC6B, ALG11, C5AR2, SPDYE2, ICA1L, ZNF224, SFI1, SHANK2, LRP2BP, REV3L, AOPEP, PEX26, KYNU, N4BP2L2,
IRGQ, SSTR2, PEAK1, ZNF483, NOPCHAP1, SCART1, ZNF382, HECTD4, RGPD5, STAG3, TAF8, AC024560.3, GALNT16, PCDHGA6, SMG1, NPIPB5, SMG6, ACTR3C, ABRAXAS1, SBF2, TBCK, FAM47E, PLA2G4C, ZNF713, C2orf92,
SYT17, PCDHGA8, MYORG, ZNF345, AKAP13, TRMT9B, ZBTB25, AMN1, ZBTB20, CTCFL, PBX1, RP11-252A24.2, AKNA, PCDHA4, RAD51D, ADGRE2, ALPK1, AC073333.1, ELMO1, CGNL1, TIAM2, SPATA6L, MAPKAPK5, ZNF321P, RP11-274B21.1,
NHSL2, POLR2J2, RPS6KA5, THADA, MYO9A, UTRN, LARGE1, ADCY2, TVP23C, NPIPA1, PMM2, CICP14, CACNA1A, GPR155, MCF2L, CACNB2, RPAP2, CACNB4, CC2D2A, GSTM2, ASPG, ST3GAL2, MZF1, SLC1A6, PIEZO2
